Organism: Drosophila melanogaster
Source: Alliance of Genome Resources disease annotations
Evidence codes: IEA electronic annotation

Associated genes (1):
- P32 (P32): implicated via orthology, IEA based on C1QBP (Hsa)

Disease: combined oxidative phosphorylation deficiency 33
A combined oxidative phosphorylation deficiency that has material basis in homozygous or compound heterozygous mutation in the C1QBP gene on chromosome 17p13.2.
Identifier: DOID:0111495
Synonyms: C1QBP-related condition; COXPD33
Parent terms: is a autosomal recessive disease; is a combined oxidative phosphorylation deficiency
